# negative regulation of interleukin-8 production

Organism: Canis lupus familiaris
Source: Gene Ontology annotations
Aspect: biological process
Evidence codes: IBA biological aspect of ancestor; IEA electronic annotation

Any process that stops, prevents, or reduces the frequency, rate, or extent of interleukin-8 production.

Genes annotated directly (1):
- BPI (bactericidal permeability increasing protein): involved in, IBA; IEA

Genes annotated directly: involved in, IEA (7):
- PTPN22 (protein tyrosine phosphatase non-receptor type 22)
- MAPKBP1 (mitogen-activated protein kinase binding protein 1)
- BCL3 (BCL3 transcription coactivator)
- CACTIN (cactin, spliceosome C complex subunit)
- ANXA1 (annexin A1)
- ANXA4 (annexin A4)
- SSC5D (scavenger receptor cysteine rich family member with 5 domains)

Identifier: GO:0032717
Synonyms: down regulation of interleukin-8 production; down-regulation of interleukin-8 production; downregulation of interleukin-8 production; negative regulation of IL-8 production
Parent terms: is a negative regulation of cytokine production; is a regulation of interleukin-8 production
Regulates: negatively regulates interleukin-8 production
